Organism: Homo sapiens
Source: miEAA, miRTarBase mature

microRNAs (69):
- hsa-miR-5690
- hsa-miR-129-5p
- hsa-miR-510-5p
- hsa-miR-3929
- hsa-miR-764
- hsa-miR-4454
- hsa-miR-514b-3p
- hsa-miR-95-5p
- hsa-miR-665
- hsa-miR-3190-5p
- hsa-miR-6884-5p
- hsa-miR-340-3p
- hsa-miR-3133
- hsa-miR-125a-3p
- hsa-miR-376a-3p
- hsa-miR-181a-5p
- hsa-miR-4524b-3p
- hsa-miR-3187-5p
- hsa-miR-6827-3p
- hsa-miR-155-3p
- hsa-miR-150-5p
- hsa-miR-3664-3p
- hsa-miR-6790-3p
- hsa-miR-4478
- hsa-miR-5189-5p
- hsa-miR-600
- hsa-miR-6778-3p
- hsa-miR-4294
- hsa-miR-4262
- hsa-miR-4684-5p
- hsa-miR-6771-3p
- hsa-miR-186-5p
- hsa-miR-939-3p
- hsa-miR-612
- hsa-miR-4768-3p
- hsa-miR-490-3p
- hsa-miR-3145-5p
- hsa-miR-5694
- hsa-miR-6500-3p
- hsa-miR-4524a-3p
- hsa-miR-3934-5p
- hsa-miR-6860
- hsa-miR-181b-5p
- hsa-miR-3614-5p
- hsa-miR-34b-3p
- hsa-miR-4462
- hsa-miR-181c-5p
- hsa-miR-1224-3p
- hsa-miR-4329
- hsa-miR-3685
- hsa-miR-4695-5p
- hsa-miR-383-5p
- hsa-miR-376b-3p
- hsa-miR-186-3p
- hsa-miR-1234-3p
- hsa-miR-4793-3p
- hsa-miR-512-5p
- hsa-miR-1285-3p
- hsa-miR-7851-3p
- hsa-miR-6821-3p
- hsa-miR-7107-5p
- hsa-miR-181d-5p
- hsa-miR-514a-3p
- hsa-miR-7703
- hsa-miR-548s
- hsa-miR-3926
- hsa-miR-485-5p
- hsa-miR-384
- hsa-miR-378a-5p

microRNA set: ZNF699
